microRNA set: embryonic genitalia morphogenesis (GO:0030538)
Species: Mus musculus
Database: miEAA, GO Annotations indirect mature

microRNAs (23):
mmu-miR-1192 mmu-miR-124-3p mmu-miR-155-5p mmu-miR-17-5p mmu-miR-185-5p mmu-miR-1943-5p mmu-miR-20a-5p mmu-miR-210-3p mmu-miR-24-3p mmu-miR-30e-5p mmu-miR-31-5p mmu-miR-344d-3p mmu-miR-344e-3p mmu-miR-3473a mmu-miR-3473c mmu-miR-362-5p mmu-miR-410-3p mmu-miR-466f-3p mmu-miR-491-5p mmu-miR-495-3p mmu-miR-703 mmu-miR-882 mmu-miR-9-5p
